# decreased protein localization to nucleus during cellular response to calcium ion

Organism: Schizosaccharomyces pombe
Source: PomBase single-locus phenotype annotations

A cell phenotype observed in the vegetative growth phase of the life cycle in which the localization of a protein to the nucleus is decreased during a cellular response to calcium ions.

Genes whose perturbation gives this phenotype (1):
- cmk1 (calcium/calmodulin-dependent protein kinase Cmk1): cmk1+ (wild_type, Overexpression, microscopy) PMID:25081204

Identifier: FYPO:0004453
Synonyms: decreased protein localisation to nucleus during cellular response to calcium ion; decreased protein localization to nucleus during cellular response to calcium ion during vegetative growth; reduced protein localization to nucleus during cellular response to calcium ion
Parent terms: is a decreased protein localization to nucleus during vegetative growth
